Worth syndrome
Drosophila melanogaster, Alliance of Genome Resources disease annotations

A hyperostosis that has material basis in a mutation in the LRP5 gene which results in increased bone density and bony structures located in palate.

Identifier: DOID:0080037
Synonyms: autosomal dominant endosteal hyperostosis; autosomal dominant osteosclerosis; autosomal dominant osteosclerosis, Worth type; autosomal dominant osteosclerosis, Worth type with torus palatinus; benign form of Worth hyperostosis corticalis generalisata with torus platinus; benign hyperostosis corticalis generalisata
Parent terms: is a autosomal dominant disease; is a osteopetrosis; is a hyperostosis; is a syndrome; is a osteosclerosis; is a Craniofacial Abnormalities
Evidence codes: IEA electronic annotation

Associated genes (1):
- arr (arrow): implicated via orthology, IEA based on LRP5 (Hsa)
